# photoreceptor cell differentiation

Organism: Danio rerio
Source: FishEnrichr library Phenotype GeneRIF
Set type: genes linked to the term through PubMed papers that mention both

Genes (10):
gatd3l, dzank1, opn1lw1, opn1lw2, kif17, her4.2, neurod1, ninl, ubr3, kif7
